# Autosomal dominant primary microcephaly

Organism: Homo sapiens
Source: Orphanet rare diseases and associated genes

A rare, genetic, non-syndromic, developmental defect during embryogenesis malformation syndrome characterized by a congenital, non-progressive, occipitofrontal head circumference that is 2 or more standard deviations below the mean for age, gender and ethnicity which is associated with normal brain architecture and uncomplicated by other abnormalities. Borderline to moderate intellectual disability, as well as early psychomotor delay, may or may not be associated.

Associated genes (2):
- DPP6 (dipeptidyl peptidase like 6): disease-causing germline mutation(s) (loss of function), PMID:23832105
- LMNB1 (lamin B1): disease-causing germline mutation(s), PMID:32910914

Identifier: ORPHA:2514
Parent terms: is a Isolated congenital microcephaly; is a Multiple congenital anomalies/dysmorphic syndrome-intellectual disability; is a Genetic multiple congenital anomalies/dysmorphic syndrome-intellectual disability
